Phyllotis amicus: curated Gene Ontology annotations
Source: UniProt-GOA
Evidence codes: ISS sequence or structural similarity

mitochondrial inner membrane (cellular component, GO:0005743)
- MT-CYB (Cytochrome b): located in, ISS
